Gene list: TG(20:1(11Z)/18:4(6Z,9Z,12Z,15Z)/24:1(15Z))
Species: Homo sapiens
Database: Harmonizome dataset HMDB Metabolites of Enzymes
Link: http://www.hmdb.ca/metabolites/HMDB50759
Set type: metabolite
Association: protein-metabolite associations by manual literature curation
Measurement: association by literature curation

Genes (34):
DGAT1 CEL MTTP MGLL MOGAT1 CPT2 LIPG CPT1A CPT1B APOA4 MOGAT3 PNLIP PNLIPRP2 DGAT2 PLB1 CD36 CETP PNPLA4 APOB APOE APOC3 CES1 LIPF LIPC LIPE
PNPLA3 LPL SLC27A1 APOA1 MOGAT2 P4HB PNLIPRP1 LIPA APOA5
